SRP14
Homo sapiens, miEAA, NPInter mature

microRNAs (47):
hsa-miR-26a-1-3p hsa-miR-33b-3p hsa-miR-3166 hsa-miR-3529-5p hsa-miR-28-3p hsa-miR-593-3p hsa-miR-140-3p hsa-miR-337-3p hsa-miR-665 hsa-miR-147b-3p hsa-miR-375-3p hsa-miR-4276 hsa-miR-3148 hsa-miR-200a-3p hsa-miR-9-5p hsa-miR-432-3p hsa-miR-376a-5p hsa-miR-877-3p hsa-miR-26a-2-3p hsa-miR-22-3p hsa-miR-486-3p hsa-miR-1179 hsa-miR-338-3p hsa-miR-194-3p hsa-miR-216a-3p
hsa-miR-26b-3p hsa-miR-105-3p hsa-miR-3126-3p hsa-miR-367-3p hsa-miR-4273 hsa-miR-379-3p hsa-miR-410-3p hsa-miR-708-3p hsa-miR-612 hsa-miR-3173-3p hsa-miR-548s hsa-miR-146a-3p hsa-miR-2053 hsa-miR-491-3p hsa-miR-9-3p hsa-miR-583 hsa-miR-196b-3p hsa-miR-141-3p hsa-miR-613 hsa-miR-2116-3p hsa-miR-191-3p hsa-miR-675-3p
